saphenous vein endothelium
Homo sapiens, Harmonizome dataset TISSUES Text-mining Tissue Protein Expression Evidence Scores

Set type: tissue
Association: protein-tissue associations from automated text-mining of biomedical literature
Measurement: association by text-mining

Genes (45):
- THBD (thrombomodulin)
- ICAM1 (intercellular adhesion molecule 1)
- FN1 (fibronectin 1)
- SLC7A2 (solute carrier family 7 member 2)
- HBA1 (hemoglobin subunit alpha 1)
- VCAM1 (vascular cell adhesion molecule 1)
- HBA2 (hemoglobin subunit alpha 2)
- SELE (selectin E)
- VWF (von Willebrand factor)
- NOS3 (nitric oxide synthase 3)
- PDGFA (platelet derived growth factor subunit A)
- F3 (coagulation factor III, tissue factor)
- SLC7A1 (solute carrier family 7 member 1)
- PDE9A (phosphodiesterase 9A)
- PLAT (plasminogen activator, tissue type)
- TRPM3 (transient receptor potential cation channel subfamily M member 3)
- FBLN5 (fibulin 5)
- CXCR3 (C-X-C motif chemokine receptor 3)
- CDH5 (cadherin 5)
- SELP (selectin P)
- TRPC5 (transient receptor potential cation channel subfamily C member 5)
- GLA (galactosidase alpha)
- ID4 (inhibitor of DNA binding 4)
- TNF (tumor necrosis factor)
- PARK7 (Parkinsonism associated deglycase)
- PGF (placental growth factor)
- PHYH (phytanoyl-CoA 2-hydroxylase)
- CXCL10 (C-X-C motif chemokine ligand 10)
- F2R (coagulation factor II thrombin receptor)
- PTGIS (prostaglandin I2 synthase)
- CRP (C-reactive protein)
- NFKBIB (NFKB inhibitor beta)
- EPHB4 (EPH receptor B4)
- EDN1 (endothelin 1)
- CTNND1 (catenin delta 1)
- EFNB2 (ephrin B2)
- TBXAS1 (thromboxane A synthase 1)
- CTTN (cortactin)
- CXCL11 (C-X-C motif chemokine ligand 11)
- CXCR5 (C-X-C motif chemokine receptor 5)
- ITGA2B (integrin subunit alpha 2b)
- ABO (ABO, alpha 1-3-N-acetylgalactosaminyltransferase and alpha 1-3-galactosyltransferase)
- CCL2 (C-C motif chemokine ligand 2)
- SERPINE1 (serpin family E member 1)
- HPSE (heparanase)
